Phenotype: Micromelia
Organism: Homo sapiens
Source: Human Phenotype Ontology gene annotations
The presence of abnormally small extremities.
Identifier: HP:0002983
Synonyms: Smaller or shorter than typical limbs
Parent terms: is a Limb undergrowth
Child terms with annotated genes: Severe limb shortening (2)

Genes with this phenotype in their diseases (95):
- DYNC2I1 (dynein 2 intermediate chain 1): Short rib-polydactyly syndrome, Verma-Naumoff type (ORPHA:93271, very frequent); Jeune syndrome (ORPHA:474, very frequent)
- SHOX (SHOX homeobox): Langer mesomelic dysplasia (ORPHA:2632, very frequent); Léri-Weill dyschondrosteosis (ORPHA:240, very frequent)
- WNT7A (Wnt family member 7A): Phocomelia, Schinzel type (ORPHA:2879, very frequent)
- DHCR7 (7-dehydrocholesterol reductase): Smith-Lemli-Opitz syndrome (OMIM:270400)
- KIF7 (kinesin family member 7): Hydrolethalus (ORPHA:2189, occasional)
- DYNC2H1 (dynein cytoplasmic 2 heavy chain 1): Short rib-polydactyly syndrome, Verma-Naumoff type (ORPHA:93271, very frequent); Jeune syndrome (ORPHA:474, very frequent)
- PRKACA (protein kinase cAMP-activated catalytic subunit alpha): Ellis-Van Creveld syndrome (ORPHA:289, very frequent)
- FGFR3 (fibroblast growth factor receptor 3): thanatophoric dysplasia type 2 (OMIM:187601, 5/5); Thanatophoric dysplasia type 2 (ORPHA:93274, very frequent); Hypochondroplasia (ORPHA:429, very frequent); 1 more
- WNT5A (Wnt family member 5A): Autosomal dominant Robinow syndrome (ORPHA:3107, very frequent)
- SERPINH1 (serpin family H member 1): osteogenesis imperfecta type 10 (OMIM:613848)
- GLUL (glutamate-ammonia ligase): congenital brain dysgenesis due to glutamine synthetase deficiency (OMIM:610015, 1/2)
- COL11A2 (collagen type XI alpha 2 chain): Fibrochondrogenesis (ORPHA:2021, occasional)
- DVL1 (dishevelled segment polarity protein 1): Autosomal dominant Robinow syndrome (ORPHA:3107, very frequent)
- DDRGK1 (DDRGK domain containing 1): spondyloepimetaphyseal dysplasia, Shohat type (OMIM:602557)
- CILK1 (ciliogenesis associated kinase 1): endocrine-cerebro-osteodysplasia syndrome (OMIM:612651, 6/6); Cranioectodermal dysplasia 6 (OMIM:621337, 1/5)
- HYLS1 (HYLS1 centriolar and ciliogenesis associated): Hydrolethalus (ORPHA:2189, occasional)
- DHCR24 (24-dehydrocholesterol reductase): Desmosterolosis (ORPHA:35107, occasional)
- MAU2 (MAU2 sister chromatid cohesion factor): Cornelia de Lange syndrome (ORPHA:199, very frequent)
- TRIP11 (thyroid hormone receptor interactor 11): Odontochondrodysplasia (ORPHA:166272, very frequent); Odontochondrodysplasia 1 (OMIM:184260, 1/10); achondrogenesis type IA (OMIM:200600, 1/1); 1 more
- RAD21 (RAD21 cohesin complex component): Cornelia de Lange syndrome (ORPHA:199, very frequent)
- HSPG2 (heparan sulfate proteoglycan 2): Dyssegmental dysplasia, Silverman-Handmaker type (ORPHA:1865, frequent); Silverman-Handmaker type dyssegmental dysplasia (OMIM:224410, 1/2); Schwartz-Jampel syndrome type 1 (OMIM:255800, 1/3); 1 more
- PAM16 (presequence translocase associated motor 16): autosomal recessive spondylometaphyseal dysplasia, Megarbane type (OMIM:613320)
- DPYD (dihydropyrimidine dehydrogenase): Dihydropyrimidine dehydrogenase deficiency (ORPHA:1675, occasional)
- EVC (EvC ciliary complex subunit 1): Ellis-Van Creveld syndrome (ORPHA:289, very frequent)
- ANTXR2 (ANTXR cell adhesion molecule 2): Infantile systemic hyalinosis (ORPHA:2176, very frequent)
- HDAC8 (histone deacetylase 8): Cornelia de Lange syndrome (ORPHA:199, very frequent)
- IFT140 (intraflagellar transport 140): Jeune syndrome (ORPHA:474, very frequent)
- TCTN3 (tectonic family member 3): Orofaciodigital syndrome type 4 (ORPHA:2753, very frequent)
- CRTAP (cartilage associated protein): osteogenesis imperfecta type 7 (OMIM:610682)
- KIAA0586 (KIAA0586): short-rib thoracic dysplasia 14 with polydactyly (OMIM:616546, 3/8)
- SMC1A (structural maintenance of chromosomes 1A): Cornelia de Lange syndrome (ORPHA:199, very frequent)
- IFT81 (intraflagellar transport 81): short-rib thoracic dysplasia 19 with or without polydactyly (OMIM:617895, 1/2)
- WDR19 (WD repeat domain 19): Jeune syndrome (ORPHA:474, very frequent)
- PHGDH (phosphoglycerate dehydrogenase): Neu-Laxova syndrome 1 (OMIM:256520)
- RMRP (RNA component of mitochondrial RNA processing endoribonuclease): Cartilage-hair hypoplasia (ORPHA:175, very frequent)
- PCNT (pericentrin): Microcephalic osteodysplastic primordial dwarfism type II (ORPHA:2637, very frequent)
- PRKAR1A (protein kinase cAMP-dependent type I regulatory subunit alpha): Acrodysostosis (ORPHA:950, frequent)
- PDE4D (phosphodiesterase 4D): Acrodysostosis (ORPHA:950, frequent)
- DONSON (DNA replication fork stabilization factor DONSON): microcephaly-micromelia syndrome (OMIM:251230)
- RNU4ATAC (RNA, U4atac small nuclear): microcephalic osteodysplastic primordial dwarfism type I (OMIM:210710); Microcephalic osteodysplastic primordial dwarfism types I and III (ORPHA:2636, very frequent)
- PRKACB (protein kinase cAMP-activated catalytic subunit beta): Ellis-Van Creveld syndrome (ORPHA:289, very frequent)
- INPPL1 (inositol polyphosphate phosphatase like 1): Schneckenbecken dysplasia (ORPHA:3144, very frequent)
- IDH1 (isocitrate dehydrogenase (NADP(+)) 1): Ollier disease (ORPHA:296, very frequent)
- ACAN (aggrecan): Spondyloepiphyseal dysplasia, Kimberley type (ORPHA:93283, very frequent)
- FAM20C (FAM20C golgi associated secretory pathway kinase): lethal osteosclerotic bone dysplasia (OMIM:259775, occasional)
- LIFR (LIF receptor subunit alpha): Stüve-Wiedemann syndrome (ORPHA:3206, very frequent)
- LBR (lamin B receptor): Greenberg dysplasia (OMIM:215140, 4/7); Greenberg dysplasia (ORPHA:1426, very frequent)
- HHAT (hedgehog acyltransferase): chondrodysplasia-pseudohermaphroditism syndrome (OMIM:600092, 2/2); Chondrodysplasia-difference of sex development syndrome (ORPHA:1422, very frequent)
- GDF5 (growth differentiation factor 5): Acromesomelic dysplasia, Grebe type (ORPHA:2098, very frequent); Fibular aplasia-complex brachydactyly syndrome (ORPHA:2639, very frequent)
- CD96 (CD96 molecule): C syndrome (OMIM:211750); C syndrome (ORPHA:1308, frequent)
- ALPL (alkaline phosphatase, biomineralization associated): infantile hypophosphatasia (OMIM:241500)
- CDKN1C (cyclin dependent kinase inhibitor 1C): IMAGe syndrome (ORPHA:85173, very frequent)
- CSGALNACT1 (chondroitin sulfate N-acetylgalactosaminyltransferase 1): skeletal dysplasia, mild, with joint laxity and advanced bone age (OMIM:618870, 1/1)
- CCN2 (cellular communication network factor 2): kyphomelic dysplasia (OMIM:211350)
- OBSL1 (obscurin like cytoskeletal adaptor 1): 3M syndrome (ORPHA:2616, frequent)
- COL11A1 (collagen type XI alpha 1 chain): Fibrochondrogenesis (ORPHA:2021, occasional); Autosomal dominant myopia-midfacial retrusion-sensorineural hearing loss-rhizomelic dysplasia syndrome (ORPHA:440354, very frequent)
- GPC6 (glypican 6): Autosomal recessive omodysplasia (ORPHA:93329, frequent)
- KIAA0753 (KIAA0753): Jeune syndrome (ORPHA:474, very frequent)
- NBAS (NBAS subunit of NRZ tethering complex): short stature-optic atrophy-Pelger-Huët anomaly syndrome (OMIM:614800, 34/34)
- NIPBL (NIPBL cohesin loading factor): Cornelia de Lange syndrome (ORPHA:199, very frequent); Cornelia de Lange syndrome 1 (OMIM:122470)
- TRPV4 (transient receptor potential cation channel subfamily V member 4): Metatropic dysplasia (ORPHA:2635, very frequent)
- MATN3 (matrilin 3): spondyloepimetaphyseal dysplasia, matrilin-3 type (OMIM:608728)
- CUL7 (cullin 7): 3M syndrome (ORPHA:2616, frequent)
- COL2A1 (collagen type II alpha 1 chain): Torrance type platyspondylic dysplasia (OMIM:151210, 1/2); Platyspondylic dysplasia, Torrance type (ORPHA:85166, very frequent); Achondrogenesis type 2 (ORPHA:93296, frequent)
- SMC3 (structural maintenance of chromosomes 3): Cornelia de Lange syndrome (ORPHA:199, very frequent)
- IHH (Indian hedgehog signaling molecule): Acrocapitofemoral dysplasia (ORPHA:63446, very frequent); acrocapitofemoral dysplasia (OMIM:607778)
- SMO (smoothened, frizzled class receptor): congenital hypothalamic hamartoma syndrome (OMIM:241800)
- SLC35D1 (solute carrier family 35 member D1): Schneckenbecken dysplasia (ORPHA:3144, very frequent)
- FGFR2 (fibroblast growth factor receptor 2): Apert syndrome (ORPHA:87, occasional)
- BRD4 (bromodomain containing 4): Cornelia de Lange syndrome (ORPHA:199, very frequent)
- SLC26A2 (solute carrier family 26 member 2): Atelosteogenesis type II (ORPHA:56304, occasional); achondrogenesis type IB (OMIM:600972); Diastrophic dysplasia (ORPHA:628, very frequent); 2 more
- BMPR1B (bone morphogenetic protein receptor type 1B): Acromesomelic dysplasia, Grebe type (ORPHA:2098, very frequent); Fibular aplasia-complex brachydactyly syndrome (ORPHA:2639, very frequent)
- WDR35 (WD repeat domain 35): Short rib-polydactyly syndrome, Verma-Naumoff type (ORPHA:93271, very frequent); short-rib thoracic dysplasia 7 with or without polydactyly (OMIM:614091)
- POLE (DNA polymerase epsilon, catalytic subunit): IMAGe syndrome (ORPHA:85173, very frequent)
- LRP4 (LDL receptor related protein 4): Cenani-Lenz syndrome (ORPHA:3258, occasional)
- IFT43 (intraflagellar transport 43): short-rib thoracic dysplasia 18 with polydactyly (OMIM:617866, 2/2)
- DVL3 (dishevelled segment polarity protein 3): Autosomal dominant Robinow syndrome (ORPHA:3107, very frequent)
- B3GLCT (beta 3-glucosyltransferase): Peters plus syndrome (ORPHA:709, very frequent)
- DYNC2I2 (dynein 2 intermediate chain 2): Short rib-polydactyly syndrome, Verma-Naumoff type (ORPHA:93271, very frequent); Jeune syndrome (ORPHA:474, very frequent)
- PTH1R (parathyroid hormone 1 receptor): chondrodysplasia Blomstrand type (OMIM:215045); Ollier disease (ORPHA:296, very frequent)
- FLNB (filamin B): Boomerang dysplasia (ORPHA:1263, very frequent)
- CEP120 (centrosomal protein 120): Jeune syndrome (ORPHA:474, very frequent)
- ACTB (actin beta): Developmental malformations-deafness-dystonia syndrome (ORPHA:79107, very frequent); Becker nevus syndrome (ORPHA:64755, very frequent)
- EVC2 (EvC ciliary complex subunit 2): Ellis-Van Creveld syndrome (ORPHA:289, very frequent)
- GLI1 (GLI family zinc finger 1): Ellis-Van Creveld syndrome (ORPHA:289, very frequent)
- IFT172 (intraflagellar transport 172): Jeune syndrome (ORPHA:474, very frequent)
- DDR2 (discoidin domain receptor tyrosine kinase 2): spondyloepimetaphyseal dysplasia-short limb-abnormal calcification syndrome (OMIM:271665)
- DYNC2LI1 (dynein cytoplasmic 2 light intermediate chain 1): Ellis-Van Creveld syndrome (ORPHA:289, very frequent); Jeune syndrome (ORPHA:474, very frequent)
- CCDC8 (coiled-coil domain containing 8 subunit of 3M complex): 3M syndrome (ORPHA:2616, frequent)
- PUF60 (poly(U) binding splicing factor 60): 8q24.3 microdeletion syndrome (ORPHA:508488, occasional)
- IDH2 (isocitrate dehydrogenase (NADP(+)) 2): Ollier disease (ORPHA:296, very frequent)
- FZD2 (frizzled class receptor 2): Autosomal dominant Robinow syndrome (ORPHA:3107, very frequent)
- APC (APC regulator of Wnt signaling pathway): Cenani-Lenz syndrome (ORPHA:3258, occasional)
- TTC21B (tetratricopeptide repeat domain 21B): Jeune syndrome (ORPHA:474, very frequent)
- IFT80 (intraflagellar transport 80): Short rib-polydactyly syndrome, Verma-Naumoff type (ORPHA:93271, very frequent); Jeune syndrome (ORPHA:474, very frequent)

Genes in whose patients this phenotype was looked for and not seen (1):
- MMP9 (matrix metallopeptidase 9): metaphyseal anadysplasia 2 (OMIM:613073, 0/2)
